GO term: positive regulation of keratinocyte differentiation
Species: Bos taurus
Database: Gene Ontology annotations
Description: Any process that activates or increases the frequency, rate or extent of keratinocyte differentiation.
Identifier: GO:0045618
Synonyms: up regulation of keratinocyte differentiation; up-regulation of keratinocyte differentiation; upregulation of keratinocyte differentiation
Parent terms: is a positive regulation of epidermal cell differentiation; is a regulation of keratinocyte differentiation; is a positive regulation of multicellular organismal process
Regulates: positively regulates keratinocyte differentiation
Aspect: biological process
Evidence codes: IEA electronic annotation; ISS sequence or structural similarity

Genes annotated directly (5):
- MED1 (mediator complex subunit 1): involved in, ISS; IEA
- DSG1 (desmoglein 1): involved in, IEA; ISS
- KRT14 (keratin 14): involved in, IEA; ISS
- SFN (stratifin): involved in, ISS; IEA
- PKP1 (plakophilin 1): involved in, ISS

Genes annotated directly: involved in, IEA (13):
- A0AAA9TQE8
- ALOX15B (arachidonate 15-lipoxygenase type B)
- COPS3 (COP9 signalosome subunit 3)
- CYP27B1 (cytochrome P450 family 27 subfamily B member 1)
- DSP (desmoplakin)
- ETV4 (ETS variant transcription factor 4)
- FOXC1 (forkhead box C1)
- MACROH2A1 (macroH2A.1 histone)
- NCOA3 (nuclear receptor coactivator 3)
- NME2 (NME/NM23 nucleoside diphosphate kinase 2)
- PRKCH (protein kinase C eta)
- TRIM16 (tripartite motif containing 16)
- ZBED2 (zinc finger BED-type containing 2)
